OMIM Gene-Disease Associations
Organism: Homo sapiens
Source: Harmonizome
Disease- or phenotype-causing gene mutations for heritable human diseases or phenotypes curated from biomedical publications

## mental retardation, x-linked 81
Genes: MRX81

## alopecia universalis
Genes: HR

## {multiple system atrophy, susceptibility to}
Genes: COQ2

## ?cataract, congenital
A congenital cataract. (Human Phenotype Ontology, HP_0000519)
Genes: SORD

## {autism susceptibility 8}
Genes: AUTS8

## [cholesterol level qtl 2]
Genes: CLQTL2

## left ventricular noncompaction 8
Genes: PRDM16

## {neuroblastoma, susceptibility to, 1}
Genes: KIF1B

## spastic paraplegia 45, autosomal recessive
Genes: NT5C2

## lipoma, somatic
Genes: MEN1

## [telomere length, mean leukocyte]
Genes: TELM

## {dyskeratosis congenita, autosomal dominant 2}
Genes: TERT

## cardiomyopathy, familial hypertrophic, 8
Genes: MYL3

## adenoma, periampullary, somatic
Genes: APC

## congenital disorder of glycosylation, type it
Genes: PGM1

## renal hypodysplasia, nonsyndromic, 1
Genes: DSTYK

## epidermolysis bullosa simplex, weber-cockayne type
Localized epidermolysis bullosa simplex, formerly known as EBS, Weber-Cockayne, is a basal subtype of epidermolysis bullosa simplex (EBS, see this term). The disease is characterized by blisters occurring mainly on the palms and soles, exacerbated by warm weather. (Orphanet Rare Disease Ontology, Orphanet_79400)
Genes: KRT14, KRT5

## hprt-related gout
Kelley-Seegmiller syndrome (KSS) is the mildest form of hypoxanthine-guanine phosphoribosyltransferase (HPRT) deficiency (see this term), a hereditary disorder of purine metabolism, and is associated with uric acid overproduction (UAO) leading to urolithiasis, and early-onset gout. (Orphanet Rare Disease Ontology, Orphanet_79233)
Genes: HPRT1

## {breast cancer, invasive ductal}
Genes: RAD54L

## pepck deficiency, mitochondrial
Genes: PCK2

## split hand/foot malformation 2
Genes: SHFM2

## microcephaly, epilepsy, and diabetes syndrome
Genes: IER3IP1

## [earwax, wet/dry]
Genes: ABCC11

## rickets, vitamin d-resistant, type iia
Genes: VDR

## {migraine, with or without aura, susceptibility to, 13}
Genes: KCNK18

## hydrolethalus syndrome 2
Genes: KIF7

## ?hairy ears, y-linked
Genes: HEY

## lipodystrophy, familial partial, type 3
Genes: PPARG

## l-ferritin deficiency, dominant and recessive
Genes: FTL

## neuropathy, motor and sensory, russe type
Genes: HK1

